Organism: Homo sapiens
Source: Enrichr library lncHUB lncRNA Co-Expression
Set type: genes whose expression correlates most with the named gene across public RNA-seq samples
Resource: https://amp.pharm.mssm.edu/lnchub/

Genes (100):
ZC3H18, LDB1, DPH2, TSSK6, SAP130, SP2, UBE4B, POM121C, YBX1, KDM4A, SF3A1, MFSD11, PABPC4, TOE1, EYA3, MROH8, PRR12, ZNF2, ZFP69, SART3, SLC35E2A, RPTOR, KHSRP, CTPS1, ZNF691,
ZXDC, ZNF362, AUNIP, UBAP2L, SETD1A, MED12, CAD, ZFP69B, BRPF1, TFAP4, CCDC27, ZNF687, DVL2, USP19, SOX10, MUTYH, TMEM201, CEP85, ZSCAN22, YRDC, UBIAD1, ZNF696, DHX37, INCENP, NDOR1,
TSGA13, ATXN2L, PANK4, TEX22, TXLNA, CIZ1, ZKSCAN4, PARS2, CYB5R5, DHX16, DET1, MNT, HARBI1, AKIRIN1, CDCA8, PFAS, RBM14, U2AF2, NFYC, NSUN4, RLF, ZSCAN20, POM121, AIRIM, BAG6,
ZBTB9, ZNF777, GTF3C2, CHERP, HCFC1, RPAP1, ZBTB12, EXO5, CIC, SETD1B, RANBP10, MDC1, RNF123, MARS2, SPATA21, PHRF1, FBXW8, POLR1A, BANP, PRRC2A, FBXL14, ZNF324B, PTPN23, SNRNP200, SCMH1

Set: NFYC-AS1
